Gene list: MOLM6
Species: Homo sapiens
Database: Harmonizome dataset CCLE Cell Line Gene Expression Profiles
Description: Human chronic myeloid leukemia in blast crisis cell line; established from the peripheral blood of a 44-year-old man with Philadelphia chromosome-positive chronic myeloid leukemia (CML) in blast crisis in 1992. (BRENDA Tissue and Enzyme Source Ontology, BTO_0004177)
Set type: cell line
Association: gene-cell line associations by differential expression of gene across cell lines
Measurement: gene expression by microarray

High expression (549):
LINC00323, ARHGAP22, MKNK1, ZNF835, ADGRG5, PTPN7, DPP7, LOC100506585, AVP, LILRB2, FCN1, RAB37, GMFG, CSF3R, ICAM3, NOD1, HDHD5, ADAMTS14, ADGRG3, UBA52, WT1-AS, RPL31, MATK, RPS24, GNA15,
PLCB2, ZFP36L2, GOLGA8A, DPEP2, PRAM1, CD244, WDR37, HSH2D, LILRA5, TIPE2, RNF220, PADI4, RPL22, CD69, VAV1, CLC, WDR86, CIBAR1-DT, PPP3CB, AMPD2, NOP53, MYO1F, CD300LF, GDI2, FARSA,
PRRC2B, HELZ, FAM117A, AK2, ZNF766, SPHAR, CLEC4D, ZBTB16, OSM, DIPK1B, KDM5B, COQ8A, MEX3B, CAPN11, DYNLT5, PRKY, GRIK5, CA2, SLC45A3, TERB1, KCNK17, REXO4, CHD1L, CD300LB, NCOA4,
RC3H1, CD300A, CD34, KYAT3, RPS6KA1, FBXW9, N4BP2L1, DOK2, SLC2A5, TRPC2, EMID1, SNX32, SNAI3, RAVER2, EML3, ARHGAP15, LOC284865, PPM1F, MLC1, PKN1, BPI, LGALS12, CASS4, MGC16275, CLEC2B,
IMPDH2, ITGAM, SMIM24, C11orf21, EXOC6, CCNY, PTDSS1, ALAS1, GBE1, RIN3, ZBTB48, KLRG1, ARHGAP9, RPL36, SNHG29, KDM5D, ANGPTL6, GBGT1, FHL3, ZNF175, IQSEC3, SCN4A, ACAP1, LOC441666, DENND4B,
EIF3D, ORC1, RHEX, ALDOC, SIGLEC5, BEND4, RAB4A, TTTY14, ALDH18A1, PPP6R1, FAM124B, GATAD2B, DEF6, RPL11, SIGLEC6, ZNF692, TAS2R5, FCAR, P2RY13, CARD8, SYNGR1, ABCA2, PIM1, RPS14, GPI,
OR2L13, ZBTB34, FPR2, COLQ, ZNF264, ZNF718, CLEC5A, DNLZ, MAP1S, MMS19, RCOR3, RPS11, NT5C2, GOLPH3L, PACC1, LYL1, ERVFRD-1, CISH, FBL, ANKZF1, INKA1, RPS19, ZNF230, MAN2B1, USP9Y,
SF3A3, TRMT2A, B3GNT8, RPL32P3, INPP5D, DFFB, GAPT, ADGRE2, ITGAX, NUP214, P4HA1, MACROH2A1, DENND3, RPL38, FLI1, AP3M1, CPA3, MLLT3, AIF1, SNHG7, SLAMF8, COP1, EEF2, IRF2BP2, ZNF467,
KLHL26, MPO, TAOK3, CEBPA, HPS1, ZNF667, CEBPE, P2RX1, HSD17B11, ELMO1, FAM78A, TSPOAP1, CIB3, GFI1, APOBR, SVOPL, TIAL1, LOC100506882, IL17RA, DOCK2, UFC1, TOR1AIP1, SLC22A16, RETN, ADPRM,
TMEM272, C1QTNF9, LOC100506014, DENND1C, DDN, KCNC3, CFAP68, SYTL1, ARRB2, LARP4B, C3orf80, MTFR1L, EGFL7, GGT5, LST1, CFAP161, SCCPDH, RPS3, LILRA2, CALN1, PRKCQ, PI4KA, SURF6, RAB3GAP2, CSF1R,
PMPCA, RPL3, CAT, RGL4, UROS, MYPOP, LOC100507277, RPL37A, NINJ2, CD37, NSUN4, IRGM, SERPINB1, EIF2D, MED26, LOC339352, RNF144A, FUT7, PCYOX1L, SLC35F3, ZNF788P, ATXN7L2, SHANK3, C1orf162, BCKDHA,
ERLIN1, FBXO42, PNKD, QTGAL, POGK, PIH1D1, TET3, HYMAI, LZTR1, TFEC, RSBN1, TRMT1, IL2RA, SLC39A3, SMARCA2, CD33, SCARF1, KBTBD11, HHEX, FAH, MAPK1, POMT1, SFXN4, RPS4Y1, CNST,
EIF3L, PDCD11, POLR1A, TNFSF13B, ANKRD30A, GPR84, NCF4, KCNJ12, TSPAN32, MIER2, GGTA1P, IPCEF1, CRKL, NYNRIN, SEC16A, ARRDC2, ELP3, ANKRD27, KDM4B, LRMDA, CLK2, SCMH1, PRTN3, RCSD1, CCDC88B,
CA6, COL24A1, TNFRSF8, IKZF5, NFE2, CASP14, PLCH1, NME8, TBC1D10C, ZBED4, CD7, RHOG, GRAMD1A, ARG1, INPP5B, RGS18, IL3RA, ACCS, SF3A2, LAMB2P1, CAMK2G, ZNF385C, PARVG, GPBP1L1, ABRAXAS2,
CCR3, SCML4, IER2, ITGB2, CD4, TBXA2R, RASGRP4, CLEC1B, FAM81B, P2RY14, RPL13, ABL1, STRADA, GPSM3, VSIG4, ANKRD46, STING1, RPL15, RELT, ARMH3, CLINT1, PPRC1, KCNK6, SNORD104, ZNF654,
NLRP3, ATG16L2, AIG1, NCF2, PYGL, TBKBP1, RNASE2CP, TMC8, CXCR2, QARS, MRPS27, TMEM143, CYSLTR1, BIN2, WAPL, SGF29, NUDT18, GPX7, ADCY4, RPS6, DDX50, CELF2, REXO1, ZNF285, P2RY8,
TRAPPC6A, CFD, CLEC12B, ANP32A-IT1, GCSAML, SEC31B, KDM3A, JRK, DYM, FBXO46, LGALS9, RPL28, BRD3, GPR85, MYO9B, CTSW, RUFY1, RGS16, TAT, FAM30A, MYC, ARHGEF18, RNF166, TMEM101, STARD8,
YY1AP1, GBP5, HCST, LTC4S, MFSD1, KCNAB2, GAB3, TESMIN, MMRN1, CCRL2, SLC25A28, ZNF160, ZNF792, ATP8B4, SLC8A3, TRIM65, CHRND, STAR, CERS2, ZNF784, LYRM7, LOC728485, WDR5, ZMYM6, PPIL2,
TAGAP, PNRC1, TFAP2E, ADGRB1, HEATR9, S100Z, CABIN1, MYO1G, AGO4, MCEMP1, RXFP1, KLF1, NAA80, ZNF581, TNFSF14, LBR, ARMH1, CGREF1, IGSF10, ARRB1, DYRK1A, HPGDS, RO60, ARHGAP45, ZMYM4,
ARID1A, LOC285593, ADAT3, SDCCAG8, LRRC41, ITGA2B, NLRC3, PVALB, FCER1A, RNASE2, AZU1, NUFIP2, ZFAND2B, SNX27, LOC100506354, KIAA0087, TOMM20, GTF3C4, TTYH1, SMIM3, MIR155HG, POLR3D, ATP6V0A2, RPL8, POLG2,
ELANE, C8orf44, CCDC106, RALGDS, GATA1, ADARB2, HADHA, GATA2, MYO15B, LCN15, APEX1, SLC9C2, SPI1, EEF1A1, FES, VSIR, NTNG2, XPNPEP1, CEP85, ZNF473, CLEC12A, MNDA, SNAP29, PIK3R6, GMIP,
SETDB1, SIPA1, FLT3LG, ARHGEF2, S1PR4, LOC339975, PAK1, ZBTB44, TOP1MT, WAC, SIGLEC8, CTSG, PSTPIP1, TMEM94, CR1, ATP2B4, MYL5, GCA, IRAK3, TRPM2, CFP, FAU, IRF5, UBE2L3

Low expression (224):
DPM1, SHCBP1L, SHISA8, NAT8B, CAPRIN2, MANBAL, DIO3OS, STAU1, ITCH, TTPAL, YWHAB, DMWD, FKBP6, SGPP1, CASK, KIF1C, PTPN1, SIPA1L1, PTS, TBC1D16, DSTNP2, CT62, PDZD11, RAB11FIP5, CTNNBL1,
TM4SF5, RNFT2, YKT6, SYAP1, CMC2, OSBPL11, FAABTP, HARBI1, NT5DC1, DNAJB11, ARHGEF12, PPP1R26, MSTN, PBK, GARRE1, SLC31A1, PGM3, LMX1B, CCKBR, COA1, SWI5, KCNF1, TTC8, COPS8, SPA17,
CAMSAP2, NTNG1, SLC7A11, IFNA5, LYSET, DDX27, TUBB2A, PI4K2A, B3GAT1, TOP1, CSE1L, DMD, HRAS, MSANTD2, MC5R, CKAP4, RALGAPB, FLJ21369, SFXN5, SLC25A53, E2F7, ZKSCAN7, PERM1, EGFLAM-AS2, SUN1,
SLC26A3, SLC23A1, MFN1, SRP19, GDF3, KLHL27, ANXA5, ECT2, KIF23, EPB41L5, KIF3A, POMT2, ATG101, PCGF5, RPN2, STX1A, ACVR2A, TTC21A, NGRN, PDPK1, CETN2, PSMA7, RRP36, SACK1D, PIGT,
PDIA4, CNPY1, ADAMTS9-AS1, PRR29, ADRM1, NEDD4L, CDR2, ALG14, ARL13B, KRT10, THAP10, RALGPS1, ZNF205, GOT1, ITSN1, SNTB2, ARPC1A, CHMP5, OSER1, FLNC, MAGEF1, ELMO2, TMEM132A, TENT4B, DNAJC10,
CCDC87, TNFRSF17, LRTOMT, SPATA2, DLGAP4, ATRX, CGRRF1, SYNE2, SMIM14, CCNQ, C1orf122, IDO2, UPP2, MELK, LINC00475, TSR2, ATP1B4, TIGAR, PSMB7, PTPRK, OBP2A, HABP4, FAIM, AMBP, TPO,
YIPF6, PRB1, PSMD2, AAR2, BLCAP, TLE1, GAST, GALNT9, IFT52, ANP32CP, HTR7, TAX1BP1, NDFIP2, NUDT9P1, RNF25, KAAG1, PCAT4, HCCS, TMED4, PLA2G5, NDUFAF5, ANKRD11, SPRING1, SLC25A4, LRWD1,
CAPSL, DRC12, ECE1, ST8SIA2, ZNF208, DNMBP, MTCL2, TOMM34, CD2BP2, ZFYVE16, PSMD9, ZIC1, LMTK2, SRA1, ATP10D, SLC39A4, LOC728613, MAGI3, ACACB, AAGAB, LINC00467, TRAV5, WDR88, KIF3B, SLC39A7,
OR2J2, SAMD12, ACTR3C, GABRA6, PSMD1, EFCAB11, SPARCL1, CNDP2, CDK16, LPA, IWS1, CARS1, IQCK, VWA5B2, OSR2, SLC2A8, LOC100505592, B3GNT7, LOC145474, GABRR3, MARCKS, MTCL1, ARPC5L, BCAR1
